TGIF1 (TGFB induced factor homeobox 1)
Homo sapiens, ChEA3 tissue library, all tissues

Content: genes co-expressed with the factor in samples of this tissue

Co-expressed genes (300):
USP44, ZFP42, PLK2, VRTN, L1TD1, ZNF281, ABHD12B, POLR3G, TERF1, CRIPTO, SINHCAF, NANOG, C13orf42, SLC16A1, PHC1, UGP2, SEPHS1, RPL39L, TRIM71, CYP2S1, FZD7, NANOGP8, RASL11B, EPHA1, HHLA1,
PSAT1, SLC7A3, G3BP1, LIN28A, SLC38A2, RP11-240B13.2, PRDX1, PRDM14, DUSP6, PZP, ESRP1, DNMT3B, SPRY4, CNMD, GULP1, NPY4R, AASS, ZSCAN10, NPM1, KLHDC7A, HMGB3, PMAIP1, ZIC5, PAWR, JADE1,
AK4, CLDN6, PSMD11, WEE1, PODXL, RAN, LARP7, SEMA6A, POU5F1, CKS1B, WDR43, TRIB1, LRRN1, ZNF93, ZNF121, SKIL, NR6A1, F11R, TENT5B, MGST1, XRCC5, JMJD1C, CLN8, PAICS, NASP,
PPP1R15B, KPNA2, MSH2, PSMA3, DPPA4, PIMREG, HNRNPC, WWC2, ANKRD18CP, NPY4R2, LDHB, TSR1, RRAS2, IDH1, HSPD1, SALL4, LRRK1, JARID2, GPC4, SUMO1, NUDT15, TRIAP1, CKS2, RBPMS2, PSMB5,
MAD2L2, LSM12, ZNF649, AP1M2, SKA3, CRIPTO3, ZIC2, CCNC, ERVMER34-1, CD24, TEAD2, WDHD1, HSP90AB1, MAK16, NODAL, APELA, SRSF10, TIMCC, HELLS, CENPN, SLC30A1, TARS1, RP11-277E18.2, EEF1E1, PSMA2,
CCNG1, LRATD2, H2AZ1, QTRT2, DEPDC1B, MFAP2, SMS, NLGN4X, SSB, GPR176, ILF2, C14orf119, NFE2L3, FUBP1, CCT5, NLN, SLC39A10, CCNB1, PSMB6, FOXD3, TGIF2, KRTCAP3, TCF7L1, SOWAHC, KNOP1,
LARGE2, OSTC, EIF4E, IGF2BP3, PAK1IP1, NIP7, BCCIP, MAD2L1, TMEM97, VMP1, KIF23, SACK1D, HNRNPF, ZNF732, BRIX1, ECT2, NUP54, HNRNPA1, CDC6, GLMN, AZIN1, CDC25C, TLCD1, BCAT1, KIF20B,
AURKB, PARPBP, MAPK6, DNAJA2, SIX4, ENAH, FHIP1A, TEX10, PRPF40A, PDHB, TRIML2, YES1, SALL2, DEPDC1, PPAT, SLC2A3, SSBP1, GFPT2, ZNF561, MIS18A, DSG2, SAV1, RAD51AP1, ZIC3, MTA3,
AEN, RP5-850E9.3, BUB3, MTHFD2, GCNT2, TFAP2A, CDC123, TOMM5, SRSF3, REST, ARL5B, VSIG10, ID3, PRKCI, DCAF13, STK26, GMNN, CNIH4, BUB1B, ADM, GINS1, GGCT, VASH2, CRYGEP, AKIRIN1,
SNRPG, QSER1, PSIP1, ADH5, OSER1, UBE2C, SIK1, PUM3, EPHX3, CH507-42P11.8, GPATCH4, IER3, HAT1, MRPL39, FRAS1, RABGGTB, ABHD17B, GTPBP4, CDCA2, CCT6A, APEX1, BUB1, BMP2, NOP10, KANSL2,
ZNF826P, EMG1, TIMM23, GJC1, RP11-486M3.3, RNASEH1, HPDL, BEND3, PMM2, LYPLA1, SNRPN, PUS7, LDLR, PDE4D, SRSF7, ALG8, KCTD14, BAIAP2L1, CCN1, PDIA6, LSM3, DCPH1, SLIRP, TRA2B, ZNF165,
SGK1, HNRNPA2B1, SCGB3A2, NOCT, CSE1L, RAB34, TMX1, HMGB1, CTSV, CDYL, SLF1, NAA15, C11orf58, HAS3, MTAP, MAGOHB, COA4, DESI2, OCLN, SLC3A2, CHEK2, HLA-DPB2, GALNT7, PHC1P1, FBXO5
